Organism: Homo sapiens
Source: miEAA, miRTarBase mature

microRNAs (31):
hsa-miR-6883-5p, hsa-miR-149-3p, hsa-miR-145-5p, hsa-miR-29b-3p, hsa-miR-5703, hsa-miR-764, hsa-miR-6799-5p, hsa-miR-6785-5p, hsa-miR-6825-5p, hsa-miR-30b-3p, hsa-miR-6878-5p, hsa-miR-125a-3p, hsa-miR-26b-5p, hsa-miR-543, hsa-miR-4516, hsa-miR-7106-5p, hsa-miR-3934-5p, hsa-miR-29b-1-5p, hsa-miR-6779-5p, hsa-miR-6778-5p, hsa-miR-1233-5p, hsa-miR-4728-5p, hsa-miR-3689c, hsa-miR-3689a-3p, hsa-miR-1273h-5p,
hsa-miR-744-5p, hsa-miR-6780a-5p, hsa-miR-4434, hsa-miR-3689b-3p, hsa-miR-143-3p, hsa-miR-6760-5p

microRNA set: COL5A1
